# Endogenous Hyperinsulinism

Organism: Homo sapiens
Source: DisGeNET, curated associations
Class: Disease or Syndrome

Associated genes (26):
- CD40 (CD40 molecule): score 0.30; CTD; 1 papers
- CD68 (CD68 molecule): score 0.30; CTD; 1 papers
- COL3A1 (collagen type III alpha 1 chain): score 0.30; CTD; 1 papers
- TSC22D3 (TSC22 domain family member 3): score 0.30; CTD; 1 papers
- FANCA (FA complementation group A): score 0.30; CTD; 1 papers
- FANCC (FA complementation group C): score 0.30; CTD; 1 papers
- FBN1 (fibrillin 1): score 0.30; CTD; 1 papers
- FCGR3B (Fc gamma receptor IIIb): score 0.30; CTD; 1 papers
- GCG (glucagon): score 0.30; CTD; 1 papers
- GLUD1 (glutamate dehydrogenase 1): score 0.30; CTD; 1 papers
- GPX1 (glutathione peroxidase 1): score 0.30; CTD; 2 papers
- HMOX1 (heme oxygenase 1): score 0.30; CTD; 1 papers
- INS (insulin): score 0.30; CTD; 4 papers
- INSR (insulin receptor): score 0.30; CTD; 2 papers
- IRS1 (insulin receptor substrate 1): score 0.30; CTD; 1 papers
- ITGAM (integrin subunit alpha M): score 0.30; CTD; 1 papers
- LEP (leptin): score 0.30; CTD; 1 papers
- LEPR (leptin receptor): score 0.30; CTD; 7 papers
- MC4R (melanocortin 4 receptor): score 0.30; CTD; 1 papers
- MRC1 (mannose receptor C-type 1): score 0.30; CTD; 1 papers
- NOS3 (nitric oxide synthase 3): score 0.30; CTD; 1 papers
- PTPN1 (protein tyrosine phosphatase non-receptor type 1): score 0.30; CTD; 1 papers
- CCL2 (C-C motif chemokine ligand 2): score 0.30; CTD; 1 papers
- TNF (tumor necrosis factor): score 0.30; CTD; 1 papers
- CD163 (CD163 molecule): score 0.30; CTD; 1 papers
- NEIL1 (nei like DNA glycosylase 1): score 0.30; CTD; 1 papers

UMLS: C1257963
